Limitation of movement at ankles
Homo sapiens, Human Phenotype Ontology gene annotations

An abnormal limitation of the mobility of the ankle joint.

Identifier: HP:0010505
Parent terms: is a Limitation of joint mobility; is a Abnormal ankle physiology
Child terms with annotated genes: Limited ankle dorsiflexion (2)

Genes with this phenotype in their diseases (7):
- FLNA (filamin A): Frontometaphyseal dysplasia (ORPHA:1826, frequent)
- LMNA (lamin A/C): Hutchinson-Gilford progeria syndrome (ORPHA:740, occasional)
- MAP3K7 (mitogen-activated protein kinase kinase kinase 7): Frontometaphyseal dysplasia (ORPHA:1826, frequent)
- NIPA1 (NIPA magnesium transporter 1): Autosomal dominant spastic paraplegia type 6 (ORPHA:100988, frequent)
- OCA2 (OCA2 melanosomal transmembrane protein): Angelman syndrome due to maternal 15q11q13 deletion (ORPHA:98794, occasional)
- UBE3A (ubiquitin protein ligase E3A): Angelman syndrome due to maternal 15q11q13 deletion (ORPHA:98794, occasional)
- ZMPSTE24 (zinc metallopeptidase STE24): Hutchinson-Gilford progeria syndrome (ORPHA:740, occasional)

Further genes annotated to more specific terms (2):
SCO2, GYS1
